# Familial meningioma

Organism: Homo sapiens
Source: DisGeNET, all sources
Class: Neoplastic Process

Score 0.3 or more (6):
NF2, MN1, PDGFB, PTEN, SMARCE1, SUFU

UMLS: C1333989
